Organism: Homo sapiens
Source: Enrichr library Enrichr Libraries Most Popular Genes
Set type: genes that appear most often in gene set libraries or data types
Resource: http://amp.pharm.mssm.edu/Enrichr

Genes (104):
- ADCY2 (adenylate cyclase 2)
- ADCY7 (adenylate cyclase 7)
- AKT1 (AKT serine/threonine kinase 1)
- AKT2 (AKT serine/threonine kinase 2)
- AKT3 (AKT serine/threonine kinase 3)
- ARAF (A-Raf proto-oncogene, serine/threonine kinase)
- BRAF (B-Raf proto-oncogene, serine/threonine kinase)
- CACNB1 (calcium voltage-gated channel auxiliary subunit beta 1)
- CDC42 (cell division cycle 42)
- CREBBP (CREB binding lysine acetyltransferase)
- ELK1 (ETS transcription factor ELK1)
- FOS (Fos proto-oncogene, AP-1 transcription factor subunit)
- GNA11 (G protein subunit alpha 11)
- GNA14 (G protein subunit alpha 14)
- GNAI1 (G protein subunit alpha i1)
- GNAI2 (G protein subunit alpha i2)
- GNAI3 (G protein subunit alpha i3)
- GNAO1 (G protein subunit alpha o1)
- GNAQ (G protein subunit alpha q)
- GNB1 (G protein subunit beta 1)
- GNB2 (G protein subunit beta 2)
- GNB3 (G protein subunit beta 3)
- GNB4 (G protein subunit beta 4)
- GNG2 (G protein subunit gamma 2)
- GNG3 (G protein subunit gamma 3)
- GNG4 (G protein subunit gamma 4)
- GNG5 (G protein subunit gamma 5)
- GNG7 (G protein subunit gamma 7)
- GNG8 (G protein subunit gamma 8)
- GNGT2 (G protein subunit gamma transducin 2)
- GSK3B (glycogen synthase kinase 3 beta)
- HRAS (HRas proto-oncogene, GTPase)
- ITPR1 (inositol 1,4,5-trisphosphate receptor type 1)
- ITPR2 (inositol 1,4,5-trisphosphate receptor type 2)
- ITPR3 (inositol 1,4,5-trisphosphate receptor type 3)
- JUN (Jun proto-oncogene, AP-1 transcription factor subunit)
- KCNK3 (potassium two pore domain channel subfamily K member 3)
- KCNK9 (potassium two pore domain channel subfamily K member 9)
- MAP2K1 (mitogen-activated protein kinase kinase 1)
- MAP2K2 (mitogen-activated protein kinase kinase 2)
- MAP2K3 (mitogen-activated protein kinase kinase 3)
- MAP2K4 (mitogen-activated protein kinase kinase 4)
- MAPK1 (mitogen-activated protein kinase 1)
- MAPK10 (mitogen-activated protein kinase 10)
- MAPK11 (mitogen-activated protein kinase 11)
- MAPK12 (mitogen-activated protein kinase 12)
- MAPK13 (mitogen-activated protein kinase 13)
- MAPK14 (mitogen-activated protein kinase 14)
- MAPK3 (mitogen-activated protein kinase 3)
- MAPK8 (mitogen-activated protein kinase 8)
- MAPK9 (mitogen-activated protein kinase 9)
- NRAS (NRAS proto-oncogene, GTPase)
- PDPK1 (3-phosphoinositide dependent protein kinase 1)
- PIK3C2A (phosphatidylinositol-4-phosphate 3-kinase catalytic subunit type 2 alpha)
- PIK3C2B (phosphatidylinositol-4-phosphate 3-kinase catalytic subunit type 2 beta)
- PIK3C3 (phosphatidylinositol 3-kinase catalytic subunit type 3)
- PIK3CA (phosphatidylinositol-4,5-bisphosphate 3-kinase catalytic subunit alpha)
- PIK3CB (phosphatidylinositol-4,5-bisphosphate 3-kinase catalytic subunit beta)
- PIK3CD (phosphatidylinositol-4,5-bisphosphate 3-kinase catalytic subunit delta)
- PIK3CG (phosphatidylinositol-4,5-bisphosphate 3-kinase catalytic subunit gamma)
- PIK3R1 (phosphoinositide-3-kinase regulatory subunit 1)
- PIK3R2 (phosphoinositide-3-kinase regulatory subunit 2)
- PIK3R3 (phosphoinositide-3-kinase regulatory subunit 3)
- PIK3R5 (phosphoinositide-3-kinase regulatory subunit 5)
- PLCB1 (phospholipase C beta 1)
- PLCB2 (phospholipase C beta 2)
- PLCB3 (phospholipase C beta 3)
- PLCB4 (phospholipase C beta 4)
- PLCG1 (phospholipase C gamma 1)
- PLCG2 (phospholipase C gamma 2)
- PRKACA (protein kinase cAMP-activated catalytic subunit alpha)
- PRKACB (protein kinase cAMP-activated catalytic subunit beta)
- PRKACG (protein kinase cAMP-activated catalytic subunit gamma)
- PRKAR1A (protein kinase cAMP-dependent type I regulatory subunit alpha)
- PRKAR1B (protein kinase cAMP-dependent type I regulatory subunit beta)
- PRKAR2A (protein kinase cAMP-dependent type II regulatory subunit alpha)
- PRKAR2B (protein kinase cAMP-dependent type II regulatory subunit beta)
- PRKCA (protein kinase C alpha)
- PRKCB (protein kinase C beta)
- PRKCD (protein kinase C delta)
- PRKCE (protein kinase C epsilon)
- PRKCG (protein kinase C gamma)
- PRKCH (protein kinase C eta)
- PRKCI (protein kinase C iota)
- PRKCQ (protein kinase C theta)
- PRKCZ (protein kinase C zeta)
- PRKX (protein kinase cAMP-dependent X-linked catalytic subunit)
- RAC1 (Rac family small GTPase 1)
- RAC2 (Rac family small GTPase 2)
- RAF1 (Raf-1 proto-oncogene, serine/threonine kinase)
- SHC1 (SHC adaptor protein 1)
- SLC18A2 (solute carrier family 18 member A2)
- SNAP23 (synaptosome associated protein 23)
- SNAP25 (synaptosome associated protein 25)
- SNAP29 (synaptosome associated protein 29)
- SOS1 (SOS Ras/Rac guanine nucleotide exchange factor 1)
- SOS2 (SOS Ras/Rho guanine nucleotide exchange factor 2)
- STAT1 (signal transducer and activator of transcription 1)
- STAT3 (signal transducer and activator of transcription 3)
- STX3 (syntaxin 3)
- VAMP1 (vesicle associated membrane protein 1)
- VAMP2 (vesicle associated membrane protein 2)
- VAMP3 (vesicle associated membrane protein 3)
- VAMP8 (vesicle associated membrane protein 8)

Gene set: Panther 2016
